Disease: achromatopsia 3
Species: Mus musculus
Database: Rat Genome Database disease ontology annotations
Description: An achromatopsia that has material basis in homozygous or compound heterozygous mutation in the CNGB3 gene on chromosome 8q2.
Identifier: DOID:0110008
Synonyms: ACHM1; ACHM 3; ACHM3; Achromatopsia (cone degeneration, hemeralopia); Achromatopsia with myopia; CNGB3-RELATED DISORDER
Parent terms: is a autosomal recessive disease; is a achromatopsia
Evidence codes: IAGP association of genotype and phenotype; ISO sequence orthology

Genes annotated directly (1):
- Cngb3 (cyclic nucleotide gated channel beta 3): IAGP from MouseDO; ISO from CTD; ISO from OMIM; 1 more
